GO term: asparagine synthase (glutamine-hydrolyzing) activity
Species: Rattus norvegicus
Database: Gene Ontology annotations
Description: Catalysis of the reaction: ATP + L-aspartate + L-glutamine = AMP + diphosphate + L-asparagine + L-glutamate.
Identifier: GO:0004066
Parent terms: is a carbon-nitrogen ligase activity, with glutamine as amido-N-donor
Aspect: molecular function
Evidence codes: IBA biological aspect of ancestor; IDA direct assay; IEA electronic annotation; ISO sequence orthology

Genes annotated directly (1):
- Asns (asparagine synthetase (glutamine-hydrolyzing)): enables, IDA PMID:6132621; IEA; IBA; ISO
